inclusion body myopathy with early-onset Paget disease of bone with or without frontotemporal dementia 1
Danio rerio, Alliance of Genome Resources disease annotations

An inclusion body myopathy with Paget disease of bone and frontotemporal dementia that has material basis in heterozygous mutation in VCP on chromosome 9p13.3.

Identifier: DOID:0111385
Synonyms: IBMPFD1; inclusion body myopathy with early-onset Paget disease with or without frontotemporal dementia 1; INCLUSION BODY MYOPATHY WITH PAGET DISEASE OF BONE AND FRONTOTEMPORAL DEMENTIA TYPE 1; MSP1; multisystem proteinopathy 1
Parent terms: is a autosomal dominant disease; is a inclusion body myopathy with Paget disease of bone and frontotemporal dementia
Evidence codes: IEA electronic annotation

Associated genes (2):
- vcp (valosin containing protein): implicated via orthology, IEA based on TER94 (Dme), VCP (Hsa)
- zgc:136908 (zgc:136908): implicated via orthology, IEA based on TER94 (Dme)
